# positive regulation of muscle contraction

Organism: Mus musculus
Source: Gene Ontology annotations
Aspect: biological process
Evidence codes: IEA electronic annotation; ISO sequence orthology; NAS non-traceable author statement

Any process that activates or increases the frequency, rate or extent of muscle contraction.

Genes annotated directly (7):
- Cacna1c (calcium channel, voltage-dependent, L type, alpha 1C subunit): involved in, NAS PMID:34072954
- Cacna1s (calcium channel, voltage-dependent, L type, alpha 1S subunit): involved in, NAS PMID:22982493
- Cacnb1 (calcium channel, voltage-dependent, beta 1 subunit): involved in, NAS PMID:22982493
- Cacnb2 (calcium channel, voltage-dependent, beta 2 subunit): involved in, NAS PMID:34072954
- Cacng1 (calcium channel, voltage-dependent, gamma subunit 1): involved in, NAS PMID:22982493
- Eno1 (enolase 1, alpha non-neuron): involved in, ISO
- Map2k1 (mitogen-activated protein kinase kinase 1): involved in, ISO; IEA

Complexes and other annotated entities (1):
- Cav1 (caveolin 1, caveolae protein): involved in, NAS PMID:22982493; NAS PMID:34072954

Further genes annotated to more specific terms (52):
- Tacr1 (tachykinin receptor 1)
- Chga (chromogranin A)
- Cttn (cortactin)
- Edn3 (endothelin 3)
- Lck (lck proto-oncogene, Src family tyrosine kinase)
- Ptafr (platelet-activating factor receptor)
- Mylk2 (myosin, light polypeptide kinase 2, skeletal muscle)
- Ada (adenosine deaminase)
- F2r (coagulation factor II thrombin receptor)
- Mylk (myosin, light polypeptide kinase)
- Trpv4 (transient receptor potential cation channel, subfamily V, member 4)
- Ptgs1 (prostaglandin-endoperoxide synthase 1)
- Rgs2 (regulator of G-protein signaling 2)
- Itga2 (integrin alpha 2)
- Sphk1 (sphingosine kinase 1)
- Pawr (pro-apoptotic WT1 regulator)
- Tbxa2r (thromboxane A2 receptor)
- Hsp90aa1 (heat shock protein 90, alpha (cytosolic), class A member 1)
- Tacr2 (tachykinin receptor 2)
- Oxt (oxytocin)
- Gper1 (G protein-coupled estrogen receptor 1)
- Npnt (nephronectin)
- Edn2 (endothelin 2)
- Gsto1 (glutathione S-transferase omega 1)
- Ace2 (angiotensin converting enzyme 2)
- Kit (Kit proto-oncogene receptor tyrosine kinase)
- Adra1a (adrenergic receptor, alpha 1a)
- Abat (4-aminobutyrate aminotransferase)
- Smtn (smoothelin)
- Ccn2 (cellular communication network factor 2)
- Adra2b (adrenergic receptor, alpha 2b)
- Rhoa (ras homolog family member A)
- Tacr3 (tachykinin receptor 3)
- Nppa (natriuretic peptide type A)
- Ptgs2 (prostaglandin-endoperoxide synthase 2)
- Spx (spexin hormone)
- Oxtr (oxytocin receptor)
- Ucn (urocortin)
- Ghsr (growth hormone secretagogue receptor)
- Myocd (myocardin)
- Srf (serum response factor)
- Chrm3 (cholinergic receptor, muscarinic 3, cardiac)
- Kcnq1 (potassium voltage-gated channel, subfamily Q, member 1)
- Prok2 (prokineticin 2)
- Edn1 (endothelin 1)
- Atp1a1 (ATPase, Na+/K+ transporting, alpha 1 polypeptide)
- Ghrl (ghrelin)
- Actn3 (actinin alpha 3)
- Atp2a1 (ATPase, Ca++ transporting, cardiac muscle, fast twitch 1)
- Nmu (neuromedin U)
- Ptger3 (prostaglandin E receptor 3 (subtype EP3))
- Oxgr1 (oxoglutarate (alpha-ketoglutarate) receptor 1)

Identifier: GO:0045933
Synonyms: up regulation of muscle contraction; up-regulation of muscle contraction; upregulation of muscle contraction
Parent terms: is a regulation of muscle contraction; is a positive regulation of multicellular organismal process
Regulates: positively regulates muscle contraction
Child terms with annotated genes: positive regulation of smooth muscle contraction (37); positive regulation of striated muscle contraction (16)
